Organism: Schizosaccharomyces pombe
Source: PomBase single-locus phenotype annotations

Genes whose perturbation gives this phenotype (17):
- lem2 (LEM domain nuclear inner membrane protein Heh1/Lem2): lem2delta (deletion, Western blot assay) PMID:26746798
- cdc20 (DNA polymerase epsilon catalytic subunit Cdc20): cdc20-M10 (unknown, Not assayed or wild type, Western blot assay) PMID:21099360
- rad9 (checkpoint clamp complex protein Rad9): rad9delta (deletion, Western blot assay) PMID:21561865; rad9-T412A,S423A (amino_acid_mutation, Not assayed or wild type, Western blot assay) PMID:21561865; rad9-S423A (amino_acid_mutation, Not assayed or wild type, Western blot assay) PMID:21561865; 3 more
- ssb1 (DNA replication factor A subunit Ssb1): ssb1-1 (amino_acid_mutation, Not assayed or wild type, Western blot assay) PMID:37200372; rad11-D223Y (amino_acid_mutation, Not assayed or wild type, Western blot assay) PMID:37200372; ssb1-10 (amino_acid_mutation, Not assayed or wild type, Western blot assay) PMID:37200372
- rad17 (RFC-like checkpoint protein Rad17): rad17delta (deletion, Western blot assay) PMID:21561865
- cds1 (replication checkpoint kinase cds1): cds1-D312E (amino_acid_mutation, Not assayed or wild type, Western blot assay) PMID:21561865; cds1-D312E (amino_acid_mutation, Not assayed or wild type, Western blot assay) PMID:15173168; cds1delta (deletion, Western blot assay) PMID:21561865; 3 more
- swi3 (replication fork protection complex subunit Swi3): swi3delta (deletion, Enzyme assay data) PMID:15367656
- rad1 (checkpoint clamp complex protein Rad1): rad1::ura4+ (disruption, Not assayed or wild type, Enzyme assay data) PMID:9572736; rad1delta (deletion, Western blot assay) PMID:21561865
- hus1 (checkpoint clamp complex protein Hus1): hus1delta (deletion, Western blot assay) PMID:21561865; hus1-14 (unknown, Not assayed or wild type, Western blot assay) PMID:9832516
- rad26 (ATR checkpoint kinase regulatory subunit Rad26): rad26-F18A-DEE15,24A-KK203,204AA (amino_acid_mutation, Not assayed or wild type, Western blot assay) PMID:41729970; rad26-RK205,206AA (amino_acid_mutation, Not assayed or wild type, Western blot assay) PMID:41729970; rad26delta (deletion, Western blot assay) PMID:21561865; 14 more
- tel2 (TTT co-chaperone complex LRR repeat subunit Tel2): tel2+ (wild_type, Knockdown, Western blot assay) PMID:17189249
- hsk1 (Dbf4(Dfp1)-dependent protein kinase Hsk1): hsk1-1312 (amino_acid_mutation, Not assayed or wild type, Western blot assay) PMID:18180284; hsk1-89 (amino_acid_mutation, Not assayed or wild type, Western blot assay) PMID:21099360
- mrc1 (claspin): mrc1delta (deletion, Western blot assay) PMID:21561865; mrc1delta (deletion, Western blot assay) PMID:26746798; mrc1-TQ (amino_acid_mutation, Not assayed or wild type, Western blot assay) PMID:21561865; 8 more
- ssb3 (DNA replication factor A subunit Ssb3): ssb3delta (deletion, Western blot assay) PMID:37200372
- rad3 (ATR checkpoint kinase Rad3): rad3delta (deletion, Western blot assay) PMID:21561865; rad3delta (deletion, Western blot assay) PMID:17189249; rad3delta (deletion, Western blot assay) PMID:37200372; 4 more
- swi1 (replication fork protection complex subunit Swi1): swi1delta (deletion, Enzyme assay data) PMID:15367656
- chk1 (protein kinase Chk1): chk1delta (deletion, Western blot assay) PMID:21561865

Phenotype: decreased protein phosphorylation during cellular response to hydroxyurea
A cellular process phenotype observed in the vegetative growth phase of the life cycle in which the phosphorylation of one or more specific proteins, or of specific protein sites, occurs to a lower extent than normal during a cellular response to hydroxyurea.
Identifier: FYPO:0002098
Synonyms: decreased protein phosphorylation during cellular response to HU; decreased protein phosphorylation during cellular response to hydroxyurea during vegetative growth; reduced protein phosphorylation during cellular response to HU; reduced protein phosphorylation during cellular response to hydroxyurea
Parent terms: is a decreased protein phosphorylation during vegetative growth
